Phenotype: Elongated mitochondria
Species: Homo sapiens
Database: Human Phenotype Ontology gene annotations
Description: Increase in length of mitochondria.
Identifier: HP:0034692
Parent terms: is a Abnormal mitochondrial shape

Genes with this phenotype in their diseases (2):
- DNM1L (dynamin 1L): encephalopathy, lethal, due to defective mitochondrial peroxisomal fission 1 (OMIM:614388, 2/2)
- FDXR (ferredoxin reductase): multiple mitochondrial dysfunctions syndrome 9B (OMIM:620887, 1/1)
